sensory perception of itch
Sus scrofa, Gene Ontology annotations

A sensory perception which causes the desire or reflex to scratch.

Identifier: GO:0160025
Synonyms: pruritus
Parent terms: is a sensory perception
Aspect: biological process
Evidence codes: IEA electronic annotation; ISS sequence or structural similarity

Genes annotated directly (1):
- NMB (neuromedin B): involved in, ISS

Genes annotated directly: involved in, IEA (4):
GNAQ, CTSS, SCN11A, PENK
